Set: mRNA polyadenylation (GO:0006378)
Species: Caenorhabditis elegans
Database: WormEnrichr library GO Biological Process GeneRIF
Set type: genes linked to the term through PubMed papers that mention both

Genes (21):
ccf-1, cpb-1, cpb-3, daf-4, dapk-1, daz-1, fbf-1, fbf-2, gld-1, gld-2, gld-4, lin-41, neg-1, oma-1, oma-2, pinn-1, pos-1, rnp-8, smg-8, ssup-72, sydn-1
